# decreased organ of Corti supporting cell number

Organism: Mus musculus
Source: Mouse Genome Informatics, Mammalian Phenotype annotations of single-gene genotypes

decreased number of the highly differentiated epithelial cells with distinctive morphological features which surround the hair cells in the organ of Corti

Genes whose perturbation gives this phenotype (3):
- Fgf20 (fibroblast growth factor 20): Fgf20<tm1.1Dor>/Fgf20<tm1.1Dor> PMID:22235191
- Atp2b2 (ATPase, Ca++ transporting, plasma membrane 2): Atp2b2<tm1Ges>/Atp2b2<tm1Ges> PMID:9668038
- Jag2 (jagged 2): Jag2<tm1Grid>/Jag2<tm1Grid> PMID:10080181

Further genes annotated to more specific terms (4):
- Fgfr1 (fibroblast growth factor receptor 1)
- Kcnq1 (potassium voltage-gated channel, subfamily Q, member 1)
- Pou4f3 (POU domain, class 4, transcription factor 3)
- Slc12a2 (solute carrier family 12, member 2)

Identifier: MP:0004497
Synonyms: decreased number of supporting cells of the organ of Corti; decreased supporting cell number of the organ of Corti
Parent terms: is a abnormal organ of Corti supporting cell number
Child terms with annotated genes: absent organ of Corti supporting cells (5)
